Organism: Homo sapiens
Source: TFLink, small- and large-scale evidence (part 2 of 2)

Targets, continued:
TAS1R3, C11orf42, ITPR3, RFX3, TMEM39A, DMAP1, ATF7IP, TGIF2-RAB5IF, PIF1, TSHZ1, HINT2, CTNNBIP1, CHCHD5, MINDY2, FASTKD3, GRPEL2, CAMK4, COIL, PKP4, EHMT1, SLC12A1, SPPL2B, CCDC107, DAW1, UAP1,
MCM4, CHM, TMEM168, CEBPZ, FGF7, RPIA, CHERP, TRAF1, UQCR10, DAOA, EXOSC6, CCDC85C, STAM2, CSGALNACT1, SMC1B, MIEN1, CYP24A1, COX5B, MYBBP1A, EIF2B5, DNAH2, NUP133, PPTC7, ZNF805, CC2D1A,
TLL2, TMTC3, GOLGA3, ADGRA3, DNMBP, HPS3, GRB7, RAB20, THAP7, TLCD4, ZNF529, CTH, TNC, PXMP2, IRF1, CKS1B, PMVK, MORC2, IFT80, BPNT2, SETDB1, BTN3A3, TTLL12, PNPT1, NBPF1,
ZNF321P, GLS2, RECQL, DNAJB5, ULBP1, ZNF530, ASB1, NRAS, MAP3K6, C17orf100, KMT5B, ABCF3, SRSF4, FYRD1, C9orf72, IFI6, NDUFA1, TBC1D22B, CCL27, SLURP1, XTBD1, TMEM260, SF3A2, GSPT2, SRP68,
FAM216A, SDR39U1, CAPS, SLC38A2, ACTR1A, WDR35, PPARD, AHI1, MED17, TMEM214, OGFOD1, LETM1, AP3D1, ARL8A, SYNJ1, EXOC8, IGFBP7, AGFG2, C8orf33, TELO2, EFHB, C2orf42, TEX53, SMAD5, CAPZB,
BRME1, ANGPTL2, MZT2A, PTGR1, NOP9, ZNF329, KMT2E, DECR1, RAB40AL, GOLPH3L, CHI3L1, MAP4K3, DLGAP5, CELSR3, AARSD1, ATP2B4, TBC1D12, TIGD1, TOP2A, PIGBOS1, SHISA2, PTRHD1, NFYA, ERCC3, PSCA,
BBIP1, NFRKB, EAF2, LIMS1, N4BP3, CPA4, MSANTD4, ZNF365, LAS1L, YJU2, FANCG, ANXA13, MAP4K4, SMIM33, RARS2, MAP3K12, LCOR, H2AC25, IDI1, NUTM1, PMS1, CHCHD2, INPPL1, SNRNP70, ABCG1,
GAK, MXRA5, RUNDC1, TMPRSS12, SPCS1, MCRS1, CHL1, RDH11, ARL13B, FOXM1, DSCC1, MRPL33, MTMR4, PLD1, DPH3, TBL1Y, ABHD8, SP3, KRT19, UBE3C, DOP1A, SLC25A29, ZSWIM4, DGCR8, HLX,
MNX1, REPIN1, ATP13A1, OXSR1, DESI2, MUC15, OGG1, CDK19, FRS2, HNRNPAB, AMER1, USP25, GPX1, MAFA, RBFA, CTF1, SGSM2, RNGTT, SLC25A28, ALG5, CLNS1A, LRP10, LGI2, HPS1, PFKL,
NLGN1, SOD1, NSMCE4A, LZTR1, KRTAP5-10, ARID1A, DESI1, ADSS1, CAPZA2, CRYBG3, MACO1, ACKR3, RNF141, VMAC, TRIM52, PTS, LRP6, MICOS10-NBL1, P2RX7, ZNF589, C8orf44, FOXO6, TMEM41A, PAQR7, DCAF17,
ARL5B, SMU1, TBC1D10B, PARK7, CHPF, RAP2A, RPP25L, SLC25A35, RBCK1, YBEY, NEMP1, TEP1, DLX5, TARBP2, OR10G7, DUSP10, ETNK1, COQ3, RBM42, PAK1IP1, GEMIN8, NOTCH1, FRMD6, OR9A4, ALKBH7,
TANGO6, TUBAL3, ADARB1, GPR146, ZNF385B, AURKB, LHFPL2, SUV39H2, GCA, CDV3, AGAP2, PET117, KCTD5, ZFYVE9, MLXIP, PRKAB2, FBXW7, AHCY, FEM1B, GAS1, SPRR1A, DIAPH3, CBLB, FERRY3, SEC16B,
POLR2D, ALOX12B, PSIP1, NES, FAM20A, RPL11, GINS1, SEMA4F, GEN1, RHOBTB3, RFXAP, TEAD2, CCPG1, THAP5, PCP4L1, SPIDR, SNX3, SCAF1, SLC25A12, TMEM68, ATP6V1D, GORAB, GRPEL1, SMYD5, LTBP1,
LSM10, PPP2R5A, TPR, ARL6IP1, ZNF524, PSMD13, FOXQ1, WDR7, DNAI4, CCDC88C, FYTTD1, INVS, USP6NL, GPC1, KHK, LRRC7, ZNF484, KDM8, MSN, PYM1, CSTA, LRPPRC, ZNF527, REV3L, ANKH,
SPATA17, KLHDC8B, HROB, CSF3R, FAM135A, GNAI1, POLR1E, PIGH, PIN1, IL12A, FMNL1, PTPRB, ARL8B, FIS1, SH2B1, KIF18B, SLC9D1, LAMC2, RNF112, ESYT1, IPO7, PMPCA, BMAL2, HMSD, MT1B,
FUT3, EXD2, PHB1, PLEKHG3, MRPS31, RAD51, CEP170B, FITM2, PELI3, IGF2BP3, ZNF747, SLC2A4RG, DDX49, RELL1, SBNO1, G6PC3, FKBP1B, BLOC1S1, TMEM52, C3orf38, RELCH, LRRC58, EPHA6, TOB2, SEPTIN7,
RPS6KB2, PLCG2, RNF213, MCM9, ATP6AP1, SDR9C7, GTF3C2, MBD4, SPC24, PRMT9, RRP15, SEC24C, ULK3, GRK3, JOSD2, GNAI3, AIFM2, MAP2K1, HACD1, GMEB1, ZNF654, SLC6A9, PPP1R14B, CLEC19A, EXOC5,
ARPC2, SLC20A2, ITGB3BP, CISD1, RNF222, UCP2, AADACL3, PLA2G15, ZKSCAN4, REXO5, IL17RD, TMEM97, MDN1, DENND2B, MEX3B, UBE2D2, ATOSA, HSPB6, CYB5B, SYSRN, SPAG16, TKT, TMEM18, PARP4, FADS2,
KIF20B, ATL1, C15orf40, HNRNPH2, GJB4, CS, RAB3IP, KBTBD6, DNAH3, JSRP1, YY1AP1, CDK12, C14orf93, IGHMBP2, HOXC12, SLX4IP, RABL3, FHIP2A, DGUOK, TEDC2, ZNF629, PRIMPOL, STARD6, TERF1, ZNF783,
TASOR2, YARS1, SLC25A39, MIGA1, PDCD1LG2, ZNF460, PLEKHH3, AURKA, TSEN54, MPV17L2, ZNF491, ZNHIT6, RASD1, EIF2AK2, UBE2C, PID1, H4C1, NEIL2, FSTL5, ZHX2, ANAPC16, MRPL20, PDE12, FMO4, FDPS,
SLC19A2, TOP3B, HYOU1, E2F8, TIFA, NR2C2AP, LRRC8D, XPC, GDPGP1, EARS2, DNAJC5B, ARHGAP24, PPP1R3C, OSGIN1, EXT1, SUPT20H, SAC3D1, NXF1, MAP3K3, ADAM8, STAT2, SIRT2, ZNF609, CCDC163, SLC22A5,
CDKL2, WDR31, C4orf36, ZNF77, HACL1, TTC32, CPED1, C4orf54, SMC1A, MARCHF3, PCIF1, ALLC, FAM78A, APOA5, FKBP3, ARID5A, FOXA3, PRKRIP1, INTS11, PYGL, BLTP2, KBTBD4, ADHFE1, GLI3, EIF5A2,
SBF1, RASL11B, CEMIP, ELP4, SSR3, CCDC61, DHTKD1, AREL1, CCDC171, NRAP, CDH3, SORD, KCNK2, UPP1, EIF6, RIN3, POU2F1, PAN3, UBE2F-SCLY, TMX3, SYNJ2BP, HES4, NOL7, ZNF121, C15orf62,
EXOSC1, SRD5A1, COPS7B, CHURC1-FNTB, PTPRG, ESS2, UBE2S, FAM43A, NXT1, CLPB, CST3, TRADD, ZNF485, NAA80, NDUFAF6, RAB39A, PRPF6, RBM34, IRAK4, KIF2A, PPIL4, CCDC158, ST13, VSIG10, TRPM7,
FKBP8, KDM5B, FRMD4B, DAB1, MLYCD, ADD1, DOP1B, NUDT16, EIF3M, HMGN3, DSN1, OIP5, ZNF580, HERC5, RIMOC1, MAEA, PRICKLE3, NDUFB7, SLC75A1, BATF2, SLC7A6OS, LEPROT, RNPC3, UPRT, TMED4,
ZNF347, CCNL2, ZSWIM3, ZNF439, SRP9, ZBTB1, STX17, DERL2, UBE2D3, RND3, TRAK1, PSTPIP2, CLEC5A, HAS2, ARF1, TMEM268, DIDO1, SERGEF, TGDS, MAP2K2, CDK4, SCCPDH, RBM45, MRPS2, GLIPR1L1,
DPP8, RNF130, CFAP45, IGLV9-49, NCAPG, TTLL1, ARF6, BNIPL, STYXL1, SFR1, POLA1, ATP2A3, FUT5, TRIM41, DRG2, ZNF426, TRAPPC13, DHDDS, SLC39A2, C19orf47, NDUFAF1, RRAS, BECN1, MAP3K11, C6orf120,
EHF, KAT14, ITPRIP, RNF20, CENPF, ADAM10, COL4A6, LSM1, DLST, MSMP, NUDT18, HAGH, RBL1, ZFYVE16, LTB4R, POLA2, SNTB1, GNG11, GIGYF2, MTERF4, CFAP418, ETFB, NHP2, TRIM65, CBLL1,
C19orf73, BOLA3, ABHD18, RELA, R3HDM2, ACOX1, ALPG, FAHD2A, TMOD3, BNIP3L, ERI2, GJB2, LVRN, ANKRD13C-DT, ZMYND12, USP11, EDEM3, PRKDC, TEX44, CD99L2, TNFSF18, TRIM32, CROT, GPT, MARCHF4,
COMMD1, DCAF15, CCDC142, CREB3, TBC1D14, PEMT, EID1, EYA3, GPR19, FZD1, UROD, UNKL, RHEB, NICN1, EFHC1, MYCT1, GLG1, GARNL3, PRADC1, PAQR8, UBE2W, EMC8, RFLNA, MAGEF1, SLC15A4,
DPH5, HGFAC, MINDY3, MON1B, RAB11FIP1, ANKRD22, TAF11, DNAH5, TPGS2, HNRNPA3, BUD13, CCDC15, PGP, ACAA1, FYCO1, TRAPPC6A, THOC2, OXGR1, DPH1, DIS3, BRICD5, WASL, TRMT44, FRRS1, TGFBI,
SH3BGRL3, MAN1A2, FAM204A, BCO2, ADAMTS6, HMGN2, SAYSD1, PJVK, NUBP2, FABP5, RNF223, MAP1B, PYCR2, ACSS2, SPRYD4, VGLL1, DNM1, FXR2, BPGM, RGR, SESN1, PPID, CARMIL1, CBX4, URB2,
KLHL18, TFRC, FASN, CGAS, SAMD4A, SLC25A26, MMP25, YTHDF2, DYNC2I1, ITM2B, ANG, SLBP, RASGRF2, RNF146, INF2, ZSCAN21, SLC27A4, PSMG2, ZNF433, SLC25A51, ABLIM3, SEC61B, ZNF853, ATP6V0D1, RPS7,
ZNF684, TATDN3, HELQ, FLVCR1, NEURL3, CBLN3, DNAJC10, HPGD, SMC2, ZKSCAN8, ZNF226, ZNF438, AP4M1, NEK11, LRBA, DPY19L3, MRPS35, PAWR, BHLHA9, PRDM10, UNC13D, SERF2, RSPH3, PLD6, CLTCL1,
INO80E, PABPC4L, CEP15, CASP10, TRAPPC4, PINLYP, DLEC1, RIOX1, MRPS34, ZGPAT, PHF6, GTPBP4, TTF2, MRPS16, THG1L, DCAF11, CRKL, ZNF236, POLL, NT5C, MRPL51, KIAA1586, JAG1, RBM12B, LPAR2,
LRPAP1, YIPF7, RAB27A, SVEP1, ZSCAN2, EIPR1, CCNK, NOXO1, PLEK2, PRPF38B, CHD1, PPAN, TMEM14A, PYROXD1, PSMB1, NOP56, XIAP, DDIT4L, GOLT1B, DDX60, HES1, SLC2A4, NIPAL3, SNRNP40, ZNF154,
SAMD4B, ZNF449, NECTIN1, USP40, AGPS, MRPS17, KRT6A, DHRS7C, DOLPP1, ARPIN, SAFB, DIP2A, CIART, TMEM120A, NTMT1, MBIP, NPM2, DNASE1L3, SECTM1, SLC4A11, GPR155, IFT38, H2AC7, CEP95, APOLD1,
RPA1, CWH43, ATR, SLC17A7, CC2D2B, SAXO5, KRT7, TTYH2, ZNF7, TTC6, ABRAXAS2, RPA2, HACD2, TSPAN13, GDAP2, ELMOD3, CNGB1, PIERCE2, C22orf46P, TRAPPC2, RAB7A, CCDC124, INO80, TBPL1, MEGF9,
PURB, MRPL58, LYPD3, GLDN, IL6ST, MFSD2A, VCPIP1, XXYLT1, NFKBIZ, CBFA2T2, AHR, CKS2, ELFN2, CALHM5, EML3, CHD8, UBXN1, YPEL2, DNASE1L2, MTTP, CD46, SAR1B, PIGM, UBE2F, EMP1,
LRRC31, RASGEF1B, RBM26, VIRMA, KDM1A, ZNF266, MARCHF7, GALK2, AKR1D1, OGDH, CXCL8, ZNF2, ALDH1A1, CFAP57, STAG1, MMRN2, LSM5, GTPBP2, SULT6B1, CLCF1, HSD11B1L, FRMD8, C1orf50, NDUFB1, USP2,
DNASE1L1, TSNARE1, CYB5R1, ABCB10, STMN3, TTC21A, RPS10, GLTP, PRRT1B, MAPKAP1, SURF2, ACTR10, PRPF40B, RAB3A, STAP2, SF3B5, MIPEP, ZNF561, NOP10, MSRB3, SEMA3A, ANKRD54, BCAS3, KLHDC9, SUSD6,
VTI1A, CHAC1, MEST, U2AF1L4, TMEM106A, CDCA7L, PCBP2, GPR39, WEE1, CETN3, RPL6, SPRED2, DCLRE1A, SLC25A36, FAT2, ARID4B, TMPRSS13, TSTD2, PTGER4, C1orf74, THOP1, RNF8, MTREX, HINT3, RNF13,
ZBED3, RBBP7, HMGB1, SLC7A11, RPL9, PATL1, SON, RCOR2, EXOSC2, FAM110A, MAST4, LMO7DN, TSG101, ARPC5, COL5A3, PDCD10, ATG4D, BTBD1, NOP53, C5orf46, CPSF6, DHX8, HSPA5, CHD1L, CHMP1B,
DET1, TMEM190, ZDHHC14, ZNF668, ZFAND5, CRYZ, SHBG, CST11, ZNF579, FOSB, GPR37, AARS2, EFCAB14, MRPL3, NAA20, SFN, MTRNR2L1, MYOF, SLN, PSME3IP1, PJA2, SRSF11, GRK4, MDM2, SEPTIN2,
DUSP6, INTS12, COPS8, TXNDC5, CFAP36, TYW2, TRUB2, ZNF571, NEDD8, TMEM63A, RAB11FIP2, RAD51AP1, GARS1, STK40, DSG1, CACNA1S, CCAR1, BDKRB1, AAR2, EXD1, PCNX4, CENPH, TBP, JUNB, MAF1,
UGCG, B9D2, COPS3, RPL34, WDR12, SLC16A5, TMEM256, SETD5, BRWD3, SNX6, PSMC3IP, ATP6V0E1, RPL17-C18orf32, HNRNPUL2, EIF3G, DMAC2, KHDC4, JKAMP, WWC2, ZNF441, HPSE, BAG4, HERPUD2, MRFAP1L1, SSU72,
USF3, DDR2, TRAIP, RRP12, PIAS4, R3HCC1L, ABCF2, NDUFB5, GCAT, TXNL4A, METTL25, RBM4, KRT14, RUBCN, ARFGAP1, CAT, HMCES, ZHX1-C8orf76, C11orf71, OTX1, SCFD2, RAB11B, PLK4, FAAP24, DDX18,
TNNC1, UBL7, NUDT5, EPHA1, IMMP2L, ZNF646, SORT1, LCMT2, SDHD, IL5RA, ZCCHC7, PTGES3, CLN3, KRT17, ZNF695, IFT56, SELENOW, IST1, FTH1, PHLPP1, ARRB2, RIGI, DEGS2, CLHC1, TMEM60,
TMIE, BCAR3, NEK4, ACKR2, COPS2, TMEM263, MAP2K5, CREBRF, AP1M2, LRRC46, IL5, ALG10B, GLT8D2, C16orf86, CEP63, PDE1C, FOXA1, REEP2, GDF15, VPS50, RAP1B, UQCRC2, ZNF260, COPB1, ACP7,
GJC2, EMC2, API5, HMGN1, UBXN2B, HPS5, TMEM42, PAQR4, SRSF7, ATP8B1, SNAP47, FST, TENT4A, JMJD1C, ZDHHC3, STX12, RUVBL2, TFAM, PBK, SLC1A5, FBXL12, PDZD7, CLCA2, ATG9B, HDAC8,
EHHADH, SMG6, ZSWIM2, POLQ, TMEM67, CILK1, ZNF568, CREBZF, ZNF764, NAGS, MAIP1, THBS1, CKLF, SHPK, CLOCK, ACADSB, TPX2, SLC10A2, BOLA1, CDC42SE1, ZNF235, PODXL, DAPP1, ODAD4, UPP2,
MANSC4, FZD3, ZNF681, SETX, ZBTB35, MRM3, DCTN1, TLCD4-RWDD3, PDE6D, DNAAF11, AGO2, USP27X, PHKG2, ZNF256, DFFB, SHB, TBC1D17, CASP9, TUBGCP3, STEAP3, CEP162, BAZ2A, SHLD1, HYI, ASTN2,
CHUK, WBP4, BTBD19, ZBTB37, FSAF1, GSDMC, SGSH, ZNF687, CLPX, AQR, ZMPSTE24, KCNQ5, DHFR, TMEM186, DDX59, C1orf232, NR6A1, CYP7B1, PLXNA2, ARRDC3, B4GALT4, RPL17, MRPS23, DNAJC24, ZNF169,
ARFIP1, SUPT16H, ATP2C2, COPB2, TRMT11, SCGB2B2, MYSM1, CA11, RSF1, KPNA3, PIWIL3, MFAP3, ARL2, ERG28, TIGD4, HRH1, LIG4, PIK3R4, SFRP2, ATG16L2, LRRFIP2, NEK10, MAP1A, WDR20, GGH,
ZNF408, ZNF784, SHROOM3, COXFA4, CYP4B1, TMEM79, APEX2, CENPM, ATG14, DCXR, SFXN2, PBXIP1, ZNF141, SNED1, TAF9B, UXS1, GOLT1A, MTIF2, LSM3, PIP5K1A, UQCC1, KCTD7, HTR6, XPA, IL20,
ATF7-NPFF, DBF4B, PREPL, ZNF844, ZNF669, KMT2D, RBP5, CHMP1A, ZEB1, MEMO1, SLC16A7, MIP, ALAD, CD300LG, ASTL, CKAP2, IGKV1-6, PPBP, KDSR, KATNIP, TEX261, KIF13A, SWT1, CDKL3, SUPT6H,
LTN1, RAD18, BIN2, GABARAPL2, COQ7, AWAT2, CPEB3, ARHGEF17, LRMDA, NEDD1, RPL22, ABCA3, BTBD8, NSA2, DRAM2, SLC3A2, FASTKD5, TMEM208, YIPF4, CALU, FAM24B, TMEM256-PLSCR3, ALS2CL, SERPINI1, MFF,
ACP2, SUCLA2, MSL1, FBXW8, TMEM158, SGSM3, ELF4, AIFM1, ING3, PAOX, PSMA7, USP53, NUDT4, TRMT61B, RPL32, SPATA18, APEH, PLD3, SLC1A4, TAX1BP3, MRPS24, RECQL5, ZBTB18, C19orf38, CIT,
PTPRF, CHCT1, ERC1, TXNDC11, RNASEL, SLC30A7, RERGL, QNG1, MIX23, C21orf58, BLOC1S5-TXNDC5, TOMM5, EVI5L, TOR1AIP2, VPS45, SLC33A1, SPRYD3, LRRC20, ABCE1, LRR1, AKIRIN2, LDAH, PLEKHG1, CLK3, RNF224,
TMEM218, MT2A, CYP4F3, PRDM2, ZNF133, DNM2, KIAA1958, VLDLR, TMSB4X, MZB1, ACTRT3, CDCA7, MPHOSPH10, SIGIRR, PLPP6, SPRYD7, INIP, C1orf116, CC2D1B, ZNF517, MMS22L, EIF3J, WDR55, RPL36A, C6orf141,
APRT, ETFDH, CAPN12, MTHFD2, CRYAB, ZNF852, C8orf82, FAM47E, MIEF1, GPATCH11, CYRIB, LIPT1, SLC50A1, CKAP5, TOMM34, TCP11L1, UBE3A, ANKAR, DDRGK1, APEX1, MTBP, GAPVD1, GRIN2C, STK32C, ERGIC2,
ACTBL2, DBI, PLP2, VPS33B, UHRF2, CFAP221, PLEKHA3, SF3B3, USP37, C9orf85, PLXDC1, MELK, VPS11, CLMB, FBXO22, ICAM1, ARL1, BRD8, LRRK1, PPIB, COX8A, PPP1R1B, C1orf210, PHTF2, DCLRE1B,
TOMM40, RSU1, SLC25A10, SH3GL3, DYNLT2B, TCTA, PSMC1, XRCC4, MPPE1, PDPN, BMF, NLGN2, CA13, FBXO5, SNX1, CCDC97, SMG7, ZKSCAN2, ZDHHC5, ACLY, PLEKHB2, PPP5D1P, ZMYND15, PLAAT2, UQCC4,
SPG11, RALGPS1, ZC3HC1, DNAL1, MPO, HUS1, FBXO41, ZFAND3, MRPL21, SNRPC, NRK, ZNF280D, EMSY, CSGALNACT2, PLA2G2F, TMEM64, C10orf143, TGM1, HILPDA, SOX15, TSHR, RPS27, TFB1M, ZPR1, PARP9,
ISL2, POC1B-GALNT4, DUOXA1, TM2D1, NOA1, TAOK3, SPRR2A, TIMM21, GPX4, RGCC, PSMD9, DIO1, CNOT10, CCDC157, HNRNPA2B1, INTS7, ADCY9, CD59, BARHL1, WDR24, ANAPC1, DEPDC7, SUGCT, RNF145, GLUD1,
CENPE, LYSMD1, RRM1, ASF1B, SMARCC2, MROH7, PEAR1, STRIP1, MIS18A, SBF2, DENND2C, LRRC34, PTPN1, OGT, PRKD3, IPO4, KDM6A, TOMM20, COQ9, POP7, SLC25A16, CLDN22, USH1G, IL24, ENDOV,
HSPBAP1, VPS53, S100A12, CCDC88A, HMGA1, NCF2, PDCL3, HOMER1, UBE2T, TUBD1, NKIRAS1, FKBP2, SIGMAR1, POLR2K, TTC27, ATP6V0A1, PSTK, NT5DC4, TNFSF15, TRIB2, SMIM12, ZNF224, ST3GAL1, MGP, PWWP2A,
SAAL1, CNST, ZNF331, SYNJ2BP-COX16, FBXL13, DEPDC4, ZNF830, COX6A1, GSX1, PARD3B, KLHL26, PGM2, TBC1D9, ACOT8, KIF22, NOLC1, VILL, ZNF677, CA2, ME1, CAPN10, AEBP1, ORC3, SLC30A6, BANF1,
ZNF613, ZZZ3, UBQLN1, CRPPA, NCDN, RAB22A, EML6, TMEM9B, SPATA4, CHKB-CPT1B, FBXO42, IL1RAP, RPL26, SH2D7, ANKRD42, SURF6, LIMD1, XRRA1, CENPW, YIPF2, TFB2M, IQGAP3, CCDC43, ZNF461, UBL5,
KRT13, TIMM44, SH3TC2, SKA2, FAR2, PARL, THAP1, MGST3, GRK7, IMMT, ACCS, IFIH1, KAT2B, SPIRE1, TSNAX, POLD1, MFAP1, MTCL1, ATP10D, CEP57L1, IDH3B, ZNF384, PTER, MYCBP2, ZNF772,
CTR9, TTC4, DCTPP1, SWI5, GATAD2B, NCBP1, CDIP1, AIMP1, ADPRS, FBXO15, XBP1, TOP3A, METTL23, GRHL3, SLC25A20, PURG, RNF26, ZNF263, TJP2, ZNF106, SAT1, ALDH1B1, PGAP4, TLCD1, PRIM2,
HECTD3, PDE7A, BCKDHB, SCLT1, PGM2L1, KIAA1614, CMKLR2, ARL14EP, ZAR1L, GNS, HSBP1L1, ZNF296, CARD10, SLFN11, USP33, KLK1, APPBP2, MBOAT1, SRPX2, ANAPC10, FBXW2, EPS8L2, SEPTIN8, C2orf92, MSS51,
SRSF1, RAMAC, ZNF318, SEC22C, CD34, PSMC4, CPSF3, RNF169, HEY2, ACAD8, MAG, AKR1A1, KCNN1, EVI2B, KNTC1, SLC11A2, BRF2, MKLN1, CDC123, YARS2, ASS1, ZBTB8A, HEMK1, SLC9A6, GSKIP,
KCNH8, CFAP54, ENO4, LARP1B, AP1M1, ATP5MK, CENPS-CORT, OVOL1, PANX1, ATG7, TMEM165, HIVEP1, RAC3, POGLUT2, RRM2, YAP1, NLRP14, ZNF528, PDGFRA, FOXH1, AP3S1, RBM27, C11orf24, DHX35, ZNF488,
ZC2HC1C, SLC26A6, MORC3, TECPR1, PHIP, JMY, ZNF418, TRIM47, DEAF1, LCE3E, SEPHS2, OAS3, ZNF860, NDUFV3, MTHFD1L, TASP1, TMEM222, DOK7, EXOC2, OSMR, CRELD1, EEF1AKMT4-ECE2, FILIP1L, UACA, TMEM87A,
NOP14, ZNF502, INTS5, EMC6, PDAP1, FLYWCH1, NDUFB9, HDHD2, MRPS15, DHX38, ZNF70, TTBK2, SGCB, UQCRH, TEF, GPN2, GTF2E1, DUOX2, TRPV3, DCTD, KTI12, HOMER2, BSND, CTSD, TRPC4AP,
ANKLE2, DCPS, EPB41L3, CXADR, ANKRD16, SAMD10, ANXA9, KATNA1, HNRNPD, CFAP276, DENND4C, TEAD4, SPRR5, TSFM, GCLM, FRMD3, TENT5C, BRI3, SNX13, OTUD7B, ANXA6, PFKFB2, SEMA4C, EIF2A, TGIF2,
SCAMP1, PTAFR, PRSS35, KANTR, AURKAIP1, SRFBP1, SEM1, TSKU, FAM114A2, CNGA1, C21orf91, FAM13A, ZNF219, STARD4, ADGRB1, NOBOX, ACTN2, HNRNPA0, DOCK9, DUSP7, EXOSC4, TNIP2, HMGA2, RAB3D, COQ6,
ZNF500, MIOX, HDGFL2, DUSP5, NAT14, ARID4A, TSSK2, UBC, ATP13A4, ROGDI, FHDC1, IVD, HEATR5B, COQ8A, CSMD3, PFDN4, OR10S1, PINK1, CCNH, CMSS1, GUCA2A, TEX22, CYB561A3, NIPAL2, ZNF771,
OMA1, DDX21, BIRC2, ZDHHC6, PRMT5, PRKAB1, AACS, TMTC2, TMCO4, CAMK2G, MED30, MARCHF8, SND1, ZNF398, HM13, AP2S1, CCNF, GATAD1, MYO18A, H2AX, CMAS, PTGFR, CDT1, COA5, PRDM15,
SYAP1, ZBED11, VWC2L, FBXO11, MBLAC1, DPH2, CORIN, C6orf52, ZNF514, KCMF1, SUMO1, CUEDC2, ANKRD39, SMTN, AP4E1, EEPD1, KIF15, SLC16A6, LYRM1, CST9, MTF2, SPAG17, GPATCH4, TRAJ6, MCAT,
CUL2, ARHGAP8, CGGBP1, BNC1, SIX5, FBXL16, PKIG, RPS11, JUN, S100A6, TRAPPC2B, KIF17, RETSAT, CHRNE, HSDL2, RAB5B, LSR, RABEP1, B3GLCT, FOS, H2BC5, PLCB4, RWDD1, PCGF3, LRRC73,
TM2D3, MATN2, FAM162B, MAX, TIA1, TTC16, MAP3K5, ZBTB5, H2BC17, BICRAL, KIAA0319, GRN, DSC3, NDRG2, ZBTB20, SEPTIN10, PCSK9, SPAG7, ZNF841, ZNF593, TMBIM4, CBR1, PTPN6, MNAT1, MUTYH,
TMED5, RPLP2, TCF3, REXO4, ZNF736, ZNF75D, PIK3R2, RBSN, PDZD9, FAAH2, HTR7, VIPAS39, TAOK1, COMMD7, PCID2, YAF2, EIF5B, ARHGAP4, RFXANK, ZNF587B, APBA3, CEP104, USP22, TRIM56, PLPBP,
CBX6, ZBTB6, NPHP4, RNF225, DROSHA, TBC1D31, ZNF394, WDR11, PRMT3, BIRC6, ZMYM6, RFK, NAGK, CCND2, S100A1, CUL7, PIBF1, SNRPD2, CNTRL, ERAL1, ERP29, PRKCI, FAM32A, CYLD, WDR3,
TCP1, PHF5A, TDRD7, ZNF337, DYRK3, PGAP1, PTCD1, ARPIN-AP3S2, GZF1, AFG1L, SENP6, RBM15, TRIM11, KDM4A, CCDC106, IPO11, COL18A1, PTPRO, AUNIP, GNA12, SPTSSA, PMPCB, YWHAH, PALB2, ARAP2,
TYW3, CIRSR, IGFL3, TDP2, GULP1, PPP1R35, TMEM230, TSHZ3, NHLRC1, ZNF507, ARL3, MEIG1, CSNK1E, ENY2, CBX3, KIF11, MAPK8, SBSN, HSPE1, PLD5, BCDIN3D, DCUN1D5, DNAJC2, LMAN2, WDR43,
FANCA, ATP8B2, ZNF607, ALDH16A1, PRPF40A, L1CAM, CHD4, SLC25A13, RBM18, NOL6, CYP11A1, TRIP10, ZFAND4, FAM50B, TLR1, SMIM39, FBXO36, CDC20, IGLV3-22, LZTS3, ZNF44, ZNF653, PTPN22, ESYT3, THAP12,
NRF1, GALE, RABGGTA, GFPT1, SLC25A32, SMIM15, TINAGL1, TXNL1, ZNF26, DHX40, GNL2, FAM227A, TRIM37, SNX22, HNRNPUL1, DPH6, LIG3, KBTBD7, SOHLH2, AP5M1, CLXN, FAM3C, NUFIP1, ABRACL, PRKAR2A,
ATRAID, HOXA4, GAMT, MACROH2A2, GHRH, NFS1, TRMT1L, COL4A1, FCRLA, MRPS14, NCSTN, CYB5A, TOGARAM1, PARD3, CLIC4, TMEM242, ESRP1, GEMIN5, HJV, DMTF1, TRAJ37, HMGN4, SF3B1, INTS1, BLOC1S5,
NIBAN1, THAP9, SPATA24, DOK1, NUP155, EPHX3, RBBP5, SMAD2, GABARAPL1, ATPSCKMT, SLC18B1, ODF2L, TRMT5, PIEZO1, RCL1, CCDC24, CITED1, NF2, MRPL43, COA1, RAB5C, MORN2, H2AZ2, ERRFI1, PEX13,
SLC22A4, RNF139, FRA10AC1, ADISSP, SEL1L, CHRAC1, DSG2, ALG11, CNIH3, ACO2, S100A2, DPF3, EIF4A2, ANKRD17, ATP5MF-PTCD1, GATM, MYCL, TSPYL1, KTN1, SLC2A13, ACAA2, SYT7, WDR75, PTK2B, ALKBH6,
PPP1R12C, NUDT4B, DDX19A, DLG4, RPL13, CCND1, RAD54B, CSTF2T, FKBP9, SLC35F2, ZNF816, E2F5, SOX12, RALBP1, C10orf67, RRS1, POMGNT2, DYNLT4, TLCD3B, IL12B, LAPTM4A, RANBP17, ZNF281, PCBP4, TM4SF1,
PARD6G, ANO8, MXRA7, AKR1B15, PRR11, HELZ, MT4, GRWD1, REXO2, GLE1, FAM120AOS, SERPINB13, APLP2, ZNF785, ADRA2A, HAUS2, ZNF334, HES2, SEC16A, FAM228B, TMEM185B, BBOX1, BFSP1, SAA2, PCSK1,
MTG1, HTRA2, WRAP53, PINX1, MCEE, CTDSP1, METAP1, VCPKMT, TAB1, RSPRY1, CAAP1, CISH, CEP55, DKK4, STAM, ARMC10, ADAMTS4, FAM227B, PFKFB3, MRPS12, LPP, SLC60A2, SGMS2, ADSL, SCAMP4,
CRAMP1, EEF2K, CAMK1, NCOR2, VAMP2, ATRIP, RUVBL1, MRPS21, BAP18, SETD1A, RAB25, INPP4B, ERH, KDM4D, PPM1G, ANKRD53, PEPD, IQCH, PRELID2, PPIG, CRYBG1, CREB3L2, ANKRD13D, UBE2D4, RAB31,
CSAD, NUP54, CBX5, GPR180, NEBL, ENC1, SIRT4, HERC6, OR13J1, CLN6, RIMS2, UBXN6, DZIP3, MTA2, ERCC4, JPH2, LCLAT1, MTHFS, VPS9D1, RNF214, DRC9, C5orf15, ZNF674, RHOG, CCNB2,
KLHL25, SAXO6, KIF26B, MELTF, SLC6A14, TFDP2, SMIM13, C19orf44, GRHL1, ZNF282, BIRC5, SHOC2, BLM, SRP19, CDC7, ZNF721, MZT2B, DIS3L, ADGRE3, SYVN1, LAMB4, CDH23, ZNF57, MATCAP2, NDUFA11,
CAMKMT, MRPS26, TMEM150A, UVRAG, FASTKD2, EFNA5, UTP6, DNAAF10, MTRF1, ZNF25, PRR14, NPTN, DUT, GNB4, FAS, CDKN2C, NDUFC2-KCTD14, PDCD2L, POLDIP3, CTIF, MYO9A, TCHP, ABHD17C, CALM2, FBXO40,
DAZAP1, NUP160, RNF115, CHMP5, GLB1, PBLD, POLG, MAD2L1, PGGT1B, ZNF14, RPS14, TMEM120B, CWC15, CFAP52, DPAGT1, FAM167A, RPS6, PRR19, MMAB, APAF1, FKBP5, RGS9, ZNF326, ABHD11, PEX10,
PRPF18, SF3B6, CHCHD4, DEDD, RBBP8NL, HSPE1-MOB4, FBXO24, MCMBP, MPZL2, AIMP2, NUDCD1, AK7, PIK3R3, MCM10, ANP32E, POLR3K, RRM2B, SAXO1, ZNF233, CD248, PSMA3, ZNHIT1, EMC1, CFAP92, NOCT,
CFDP1, SLC35B4, CCT6A, MTR, BIRC3, TAF1C, PKNOX1, CD244, ARMH3, AP1S3, COMMD10, SPRING, ZNF829, NR2C2, LRAT, SARNP, PPP4R3A, LDHC, DTX3, CYP46A1, ZNF827, CYB5R5, GPATCH8, NF1, TBX1,
EFCAB8, QRFPR, MAPK1IP1L, MRPL41, KCNMB4, ZSCAN30, CHAC2, PPP2R3C, ALG10, MED22, TMUB2, DLEU1, SLC24A1, MMACHC, RRAGB, CALM1, COX14, UQCC6, CLDN8, CEP89, POU2F3, PPIL3, AFG2A, MARK3, ALG1,
VMA22, GJB5, PSME3, SNAPC3, CAPZA1, PKP1, MITD1, ECE1, SFXN4, ENG, ADCY7, WWP1, ZYX, RPAP3, AASS, GFI1, TSTD1, WWC3, SZT2, MVP, RAD51AP2, FBXO31, THSD7B, JRK, CHP2,
GALNT4, CTCF, MAML1, QSER1, YIPF1, RHEBL1, LARS2, KLHL22, RPS10-NUDT3, GVQW3, FOLR3, MTUS1, COMMD2, SEC61A2, ISCA1, HCFC2, SGF29, LRRC8A, LNX2, ACSL3, ZNF496, TOMM6

Transcription factor: ZNF750 (zinc finger protein 750)
